Gene list: regulation of cell cycle process (GO:0010564)
Species: Caenorhabditis elegans
Database: WormEnrichr library GO Biological Process AutoRIF Predicted zscore
Set type: genes predicted for the term from their co-expression with genes already linked to it

Genes (200):
mys-2, tbcd-1, smc-3, usp-48, zyg-9, hsr-9, dpy-28, hmp-2, srgp-1, rga-4, nemp-1, lat-1, scc-1, pqn-87, unc-40, attf-3, gex-3, F33E11.3, csk-1, klp-19, brf-1, ccr-4, mip-2, spt-5, sftb-1,
cmtr-1, sup-17, par-3, snrp-200, wdr-5.3, cbp-1, mel-11, npp-8, npp-6, met-2, rga-3, icp-1, ced-3, kin-4, cip-2A, cbd-1, snpc-4, F26G1.1, pqn-59, M106.2, mtm-3, ama-1, orc-1, ints-1, F13B12.6,
trcs-2, gld-4, mcm-2, gls-1, lin-36, picc-1, rig-4, sin-3, unc-71, par-4, athp-1, C50F2.2, pqe-1, Y48G1C.8, efa-6, tsct-2, apc-17, ifet-1, him-1, bltp-2, nmy-2, crml-1, taf-6.2, D1044.6, cdk-2,
C32D5.10, capg-1, mut-7, F46B6.5, F41H10.3, rbm-26, sur-2, wago-1, Y119C1A.1, ani-1, mep-1, K12D12.5, taf-2, ulp-2, let-765, citk-1, pqn-20, mask-1, W04A8.6, npp-21, M04F3.5, swsn-7, let-526, rcor-1, B0511.12,
rrf-3, spr-5, noca-1, Y56A3A.16, tmem-131, Y53F4B.9, ztf-20, ints-2, pold-1, dog-1, tim-1, rin-1, sinh-1, let-711, rmh-1, F56C9.10, mcd-1, apr-1, mre-11, emb-5, prp-8, hira-1, C50B6.3, R10E4.11, sas-1,
isw-1, depd-5, top-2, clk-2, mes-4, plk-1, Y77E11A.7, rict-1, ing-3, F12F6.1, rsa-2, gld-3, nos-1, athp-2, sel-5, hat-1, mrck-1, hcp-6, pole-1, R119.1, hrde-1, arid-1, ssl-1, pis-1, mat-1,
sumv-1, ubr-5, smc-6, T24B8.7, phf-10, sep-1, ppm-1.D, xpo-1, tres-1, npp-7, sqv-5, msh-6, tam-1, pig-1, nefr-1, atm-1, trr-1, M03C11.3, wnk-1, gon-4, scc-3, wee-1.3, citk-2, mel-28, dock-11,
scc-2, vab-1, maco-1, npp-3, lin-13, lex-1, smc-4, npp-9, cnk-1, glp-1, hrpu-1, F23D12.2, T19B4.5, ZK688.5, npp-14, dna-2, cyk-4, egl-27, tlk-1, npp-10, ced-9, ect-2, hcp-1, pup-2, gsox-1
